Monkeypox virus EEV type-I membrane glycoprotein
Homo sapiens, Enrichr library Virus-Host PPI P-HIPSTer 2020

Set type: human proteins that interact, or are predicted to interact, with a virus or viral protein
Resource: http://phipster.org/

Genes (64):
APOH, APP, ARHGEF4, ARRB2, BAG3, C2, C7, CASP3, CD46, CD55, CD8A, CFH, CFHR2, CFHR4, CFHR5, CSMD1, CSMD2, DIAPH1, EGFR, ENAH, EP300, EVL, EZR, FASLG, FN1,
GRB2, ITGA4, LILRB1, LILRB2, MEX3C, MSN, NFKB1, PDE4D, PFAS, PSMD4, RAD23B, RB1, RBL1, RBL2, SELL, SELP, SEZ6, SEZ6L, SFN, SRC, SRPK2, STAT1, STAT3, SUSD4, SVEP1,
TARS1, TPO, UBC, UBD, VARS1, VCAM1, VCAN, WASF1, YWHAB, YWHAE, YWHAG, YWHAH, YWHAQ, YWHAZ
